GO term: myosin VI light chain binding
Species: Mus musculus
Database: Gene Ontology annotations
Description: Binding to a light chain of a myosin VI complex.
Identifier: GO:0070856
Parent terms: is a myosin light chain binding; is a myosin VI binding
Aspect: molecular function
Evidence codes: IEA electronic annotation; ISO sequence orthology

Genes annotated directly (1):
- Iqgap3 (IQ motif containing GTPase activating protein 3): enables, IEA; ISO
